Organism: Mus musculus
Source: TargetScan Mouse
Method: predicted from conserved seed matches in 3' UTRs; 8mer sites are usually the strongest, then 7mer-m8 and 7mer-A1

Predicted targets whose best site is 7mer-1a (29):
- Ergic2 (ERGIC and golgi 2)
- Bclaf1 (BCL2-associated transcription factor 1)
- Snx27 (sorting nexin family member 27)
- Akirin1 (akirin 1)
- Kif1b (kinesin family member 1B)
- Josd1 (Josephin domain containing 1)
- Znrf2 (zinc and ring finger 2)
- Ndufb9 (NADH:ubiquinone oxidoreductase subunit B9)
- Plk2 (polo like kinase 2)
- Srrm3 (serine/arginine repetitive matrix 3)
- Wipf3 (WAS/WASL interacting protein family, member 3)
- Grik4 (glutamate receptor, ionotropic, kainate 4)
- Zbtb43 (zinc finger and BTB domain containing 43)
- Sdccag8 (serologically defined colon cancer antigen 8)
- Ywhaz (tyrosine 3-monooxygenase/tryptophan 5-monooxygenase activation protein, zeta polypeptide)
- Ptp4a1 (protein tyrosine phosphatase 4a1)
- Zbtb7b (zinc finger and BTB domain containing 7B)
- Kdm7a (lysine (K)-specific demethylase 7A)
- Arhgef2 (Rho/Rac guanine nucleotide exchange factor 2)
- Rfx7 (regulatory factor X, 7)
- Chrm5 (cholinergic receptor, muscarinic 5)
- P3h2 (prolyl 3-hydroxylase 2)
- Kbtbd2 (kelch repeat and BTB (POZ) domain containing 2)
- Senp1 (SUMO1/sentrin specific peptidase 1)
- Loxl1 (lysyl oxidase-like 1)
- Rap1b (RAS related protein 1b)
- Nck2 (non-catalytic region of tyrosine kinase adaptor protein 2)
- Atp5f1b (ATP synthase F1 subunit beta)
- Fgd4 (FYVE, RhoGEF and PH domain containing 4)

Predicted targets whose best site is 7mer-m8 (72):
Scamp5, Atxn7l1, Blcap, Ctif, Sdc4, Ppp6r2, Atf6b, Lsm6, Rorb, Klf11, Hap1, Arhgap36, Pomt2, Prtg, Runx1t1, Apba1, Fbf1, Rbm27, Glp1r, Popdc3, Zfp275, Abi2, Insyn2a, Nacc1, Vat1,
Lsm14b, Rab5b, Plcb2, Abi3, Usf2, Mapre1, Acan, Tpd52l2, Sesn3, Podxl, Tmem260, Purb, Bcl2l11, Cdk14, Mmp14, Pea15a, Epha4, Sertad1, Rexo1, Sgcd, Ppargc1b, Arrdc3, Ttc19, Shisa7, Tmem183a,
Cask, Celf6, Magi2, Brsk1, Icosl, Fosl2, Nxph1, Adgrl1, Fbxo30, Nfib, Med20, Serp1, Arhgap29, Gdf11, Fhl1, Mob2, Zbtb16, Cyth1, Cnnm4, Gm10300, Map3k7, Bcl6

Predicted targets whose best site is 8mer (98):
- A930033H14Rik (RIKEN cDNA A930033H14 gene)
- Adra2a (adrenergic receptor, alpha 2a)
- Akap10 (A kinase anchor protein 10)
- Ankrd52 (ankyrin repeat domain 52)
- Ap3s2 (adaptor-related protein complex 3, sigma 2 subunit)
- Atp1a2 (ATPase, Na+/K+ transporting, alpha 2 polypeptide)
- C8b (complement component 8, beta polypeptide)
- Cadm3 (cell adhesion molecule 3)
- Cd1d1 (CD1d1 antigen)
- Cd74 (CD74 antigen (invariant polypeptide of major histocompatibility complex, class II antigen-associated))
- Cdc7 (cell division cycle 7)
- Cers4 (ceramide synthase 4)
- Cers5 (ceramide synthase 5)
- Chrm1 (cholinergic receptor, muscarinic 1, CNS)
- Ciita (class II transactivator)
- Cnot6 (CCR4-NOT transcription complex, subunit 6)
- Cog5 (component of oligomeric golgi complex 5)
- Daam2 (dishevelled associated activator of morphogenesis 2)
- Ddrgk1 (DDRGK domain containing 1)
- Dedd2 (death effector domain-containing DNA binding protein 2)
- Dele1 (DAP3 binding cell death enhancer 1)
- Dnajc7 (DnaJ heat shock protein family (Hsp40) member C7)
- Efna5 (ephrin A5)
- Egln3 (egl-9 family hypoxia-inducible factor 3)
- Emilin2 (elastin microfibril interfacer 2)
- Emx2 (empty spiracles homeobox 2)
- Exoc4 (exocyst complex component 4)
- Fnbp1 (formin binding protein 1)
- Gm2174 (predicted gene 2174)
- Gmeb1 (glucocorticoid modulatory element binding protein 1)
- Gprin2 (G protein regulated inducer of neurite outgrowth 2)
- Gsg1l (GSG1-like)
- Gusb (glucuronidase, beta)
- Hivep3 (human immunodeficiency virus type I enhancer binding protein 3)
- Hlf (HLF transcription factor, PAR bZIP family)
- Hnrnpa1 (heterogeneous nuclear ribonucleoprotein A1)
- Hnrnpk (heterogeneous nuclear ribonucleoprotein K)
- Ier5 (immediate early response 5)
- Itga5 (integrin alpha 5 (fibronectin receptor alpha))
- Kdm5b (lysine demethylase 5B)
- Klf2 (Kruppel-like transcription factor 2 (lung))
- Kmt2a (lysine (K)-specific methyltransferase 2A)
- Kremen1 (kringle containing transmembrane protein 1)
- Ldlrad1 (low density lipoprotein receptor class A domain containing 1)
- Lsamp (limbic system-associated membrane protein)
- Map2k6 (mitogen-activated protein kinase kinase 6)
- Mfsd2a (MFSD2 lysolipid transporter A, lysophospholipid)
- Mlec (malectin)
- Mmp15 (matrix metallopeptidase 15)
- Msantd3 (Myb/SANT-like DNA-binding domain containing 3)
- Mtr (5-methyltetrahydrofolate-homocysteine methyltransferase)
- Myo1c (myosin IC)
- Nnat (neuronatin)
- Nova1 (NOVA alternative splicing regulator 1)
- Nrp2 (neuropilin 2)
- Nrxn1 (neurexin I)
- Ostm1 (osteopetrosis associated transmembrane protein 1)
- Pak6 (p21 (RAC1) activated kinase 6)
- Pappa (pregnancy-associated plasma protein A)
- Pcyt1a (phosphate cytidylyltransferase 1, choline, alpha isoform)
- Pdzd4 (PDZ domain containing 4)
- Plcd4 (phospholipase C, delta 4)
- Plekhh1 (pleckstrin homology, MyTH4 and FERM domain containing H1)
- Ppil6 (peptidylprolyl isomerase (cyclophilin)-like 6)
- Prep (prolyl endopeptidase)
- Prrg1 (proline rich Gla (G-carboxyglutamic acid) 1)
- Rab11fip5 (RAB11 family interacting protein 5 (class I))
- Ranbp6 (RAN binding protein 6)
- Rfx1 (regulatory factor X, 1 (influences HLA class II expression))
- Rims3 (regulating synaptic membrane exocytosis 3)
- Rnf25 (ring finger protein 25)
- S1pr1 (sphingosine-1-phosphate receptor 1)
- Sec14l2 (SEC14-like lipid binding 2)
- Slc24a3 (solute carrier family 24 (sodium/potassium/calcium exchanger), member 3)
- Slc43a3 (solute carrier family 43, member 3)
- Slc4a10 (solute carrier family 4, sodium bicarbonate cotransporter-like, member 10)
- Slc6a12 (solute carrier family 6 (neurotransmitter transporter, betaine/GABA), member 12)
- Slx4ip (SLX4 interacting protein)
- Smurf2 (SMAD specific E3 ubiquitin protein ligase 2)
- Snrnp40 (small nuclear ribonucleoprotein 40 (U5))
- Sp6 (trans-acting transcription factor 6)
- Stard7 (StAR related lipid transfer domain containing 7)
- Stox2 (storkhead box 2)
- Syne3 (spectrin repeat containing, nuclear envelope family member 3)
- Tle3 (transducin-like enhancer of split 3)
- Tmbim1 (transmembrane BAX inhibitor motif containing 1)
- Tnnt3 (troponin T3, skeletal, fast)
- Tppp (tubulin polymerization promoting protein)
- Trim2 (tripartite motif-containing 2)
- Trim46 (tripartite motif-containing 46)
- Trmt2a (TRM2 tRNA methyltransferase 2A)
- Tsr2 (TSR2 20S rRNA accumulation)
- Ube2z (ubiquitin-conjugating enzyme E2Z)
- Ube3a (ubiquitin protein ligase E3A)
- Unc119b (unc-119 lipid binding chaperone B)
- Unc5c (unc-5 netrin receptor C)
- Upk1b (uroplakin 1B)
- Zbtb46 (zinc finger and BTB domain containing 46)

microRNA family: miR-339-5p
